Organism: Candida albicans SC5314
Source: Gene Ontology annotations
Aspect: cellular component
Evidence codes: IBA biological aspect of ancestor

Genes annotated directly (2):
- MSH6 (mismatch repair ATPase): part of, IBA
- MSH2 (mismatch repair ATPase): part of, IBA

GO term: MutSalpha complex
A heterodimer involved in the recognition and repair of base-base and small insertion/deletion mismatches. In human the complex consists of two subunits, MSH2 and MSH6.
Identifier: GO:0032301
Synonyms: MSH2/MSH6 complex
Parent terms: is a mismatch repair complex; is a nuclear protein-containing complex
